Organism: Homo sapiens
Source: Enrichr library Enrichr Users Contributed Lists 2020
Set type: gene lists contributed by users
Resource: https://maayanlab.cloud/Enrichr

Genes (77):
- CD163 (CD163 molecule)
- SLC5A1 (solute carrier family 5 member 1)
- CCDC22 (CCC complex scaffolding subunit CCDC22)
- CXCL1 (C-X-C motif chemokine ligand 1)
- SLC26A4 (solute carrier family 26 member 4)
- AGR2 (anterior gradient 2, protein disulphide isomerase family member)
- SLC7A2 (solute carrier family 7 member 2)
- NFIL3 (nuclear factor, interleukin 3 regulated)
- ORM1 (orosomucoid 1)
- TPSB2 (tryptase beta 2)
- HYOU1 (hypoxia up-regulated 1)
- E2F7 (E2F transcription factor 7)
- STEAP1 (STEAP family member 1)
- GDF15 (growth differentiation factor 15)
- CD177 (CD177 molecule)
- SPEG (striated muscle enriched protein kinase)
- FXYD4 (FXYD domain containing ion transport regulator 4)
- CCL18 (C-C motif chemokine ligand 18)
- CALCA (calcitonin related polypeptide alpha)
- PRR15 (proline rich 15)
- ACOD1 (aconitate decarboxylase 1)
- FGA (fibrinogen alpha chain)
- VCAN (versican)
- SERPINA10 (serpin family A member 10)
- DIO2 (iodothyronine deiodinase 2)
- CCL3L3 (C-C motif chemokine ligand 3 like 3)
- CCL24 (C-C motif chemokine ligand 24)
- CMA1 (chymase 1)
- AGBL5 (AGBL carboxypeptidase 5)
- CCL3 (C-C motif chemokine ligand 3)
- ORM2 (orosomucoid 2)
- CCL13 (C-C motif chemokine ligand 13)
- ALDH1A3 (aldehyde dehydrogenase 1 family member A3)
- CPA3 (carboxypeptidase A3)
- CCL11 (C-C motif chemokine ligand 11)
- FETUB (fetuin B)
- CCL7 (C-C motif chemokine ligand 7)
- LHFPL2 (LHFPL tetraspan subfamily member 2)
- F10 (coagulation factor X)
- TIMP1 (TIMP metallopeptidase inhibitor 1)
- GAS2L3 (growth arrest specific 2 like 3)
- STEAP1B (STEAP family member 1B)
- ARG1 (arginase 1)
- IGF1 (insulin like growth factor 1)
- TPSAB1 (tryptase alpha/beta 1)
- AHSP (alpha hemoglobin stabilizing protein)
- MLEC (malectin)
- HMOX1 (heme oxygenase 1)
- ENTPD7 (ectonucleoside triphosphate diphosphohydrolase 7)
- CXCL3 (C-X-C motif chemokine ligand 3)
- ERCC6L (ERCC excision repair 6 like DNA helicase)
- CCL8 (C-C motif chemokine ligand 8)
- AFP (alpha fetoprotein)
- COL1A1 (collagen type I alpha 1 chain)
- CFI (complement factor I)
- MARCO (macrophage receptor with collagenous structure)
- CXCL2 (C-X-C motif chemokine ligand 2)
- TIMP4 (TIMP metallopeptidase inhibitor 4)
- CCL3L1 (C-C motif chemokine ligand 3 like 1)
- GATM (glycine amidinotransferase)
- ACTB (actin beta)
- TNC (tenascin C)
- CLIP4 (CAP-Gly domain containing linker protein family member 4)
- TFPI2 (tissue factor pathway inhibitor 2)
- TUBB3 (tubulin beta 3 class III)
- HSPA1B (heat shock protein family A (Hsp70) member 1B)
- IL6 (interleukin 6)
- CHL1 (cell adhesion molecule L1 like)
- NPAS2 (neuronal PAS domain protein 2)
- MSR1 (macrophage scavenger receptor 1)
- GOLT1B (golgi transport 1B)
- CH25H (cholesterol 25-hydroxylase)
- FABP4 (fatty acid binding protein 4)
- CLEC4D (C-type lectin domain family 4 member D)
- GGT5 (gamma-glutamyltransferase 5)
- GRWD1 (glutamate rich WD repeat containing 1)
- DCLK1 (doublecortin like kinase 1)

Gene list: Upregulated gene in Asthma
